GO term: glial cell projection
Species: Homo sapiens
Database: Gene Ontology annotations
Description: A prolongation or process extending from a glial cell.
Identifier: GO:0097386
Parent terms: is a plasma membrane bounded cell projection
Child terms with annotated genes: astrocyte projection (23)
Aspect: cellular component
Evidence codes: IBA biological aspect of ancestor; IEA electronic annotation; IGI genetic interaction; ISS sequence or structural similarity

Genes annotated directly (9):
- CNTF (ciliary neurotrophic factor): is active in, IBA
- SLC1A1 (solute carrier family 1 member 1): located in, ISS (part of astrocyte)
- FMR1 (fragile X messenger ribonucleoprotein 1): located in, ISS
- MAPT (microtubule associated protein tau): located in, ISS (part of oligodendrocyte)
- ABCA7 (ATP binding cassette subfamily A member 7): located in, ISS
- ITGB1 (integrin subunit beta 1): located in, ISS (part of microglial cell; part of cerebral cortex; part of microglial cell; part of hippocampal formation)
- SLC4A8 (solute carrier family 4 member 8): located in, ISS (part of cerebral cortex; part of hippocampal formation; part of hippocampus pyramidal layer; part of Ammon's horn; part of dentate gyrus granule cell layer); IEA
- FYN (FYN proto-oncogene, Src family tyrosine kinase): located in, ISS (part of oligodendrocyte); IEA
- SIRT2 (sirtuin 2): located in, ISS

Genes annotated directly: located in, IEA (5):
CNGA3, CRB1, GFAP, SCN7A, TMEM50A

Complexes and other annotated entities (1):
- Amyloid-beta protein 40/42 oligomeric complex: located in, IGI with APP, UniProtKB:Q61391 (part of CA1 field of hippocampus; part of dentate gyrus of hippocampal formation) PMID:16636059

Further genes annotated to more specific terms (22):
GRM5, MLC1, KCNK2, GRM3, HEPACAM, SLC7A11, SLC17A8, MT3, APP, DMD, SLC1A2, ADGRG1, SYT4, GRM2, ATP1B2, EIF2S1, PINK1, SLC2A13, KCNJ10, CLCN2, ADCY10, AQP4
